Organism: Caenorhabditis elegans
Source: WormEnrichr library GO Biological Process AutoRIF Predicted zscore
Set type: genes predicted for the term from their co-expression with genes already linked to it

Genes (200):
rga-6 grk-1 rgs-1 gpa-7 unc-18 kvs-3 nhr-157 F57C7.4 pghm-1 pitp-1 sulp-1 dmsr-8 dyn-1 trp-2 tmem-132 scd-1 gar-2 unc-79 apt-9 arrd-6 unc-10 ZC581.9 lin-14 glb-25 cfi-1
pdfr-1 unc-41 scd-2 lgc-39 unc-13 F20D6.8 DH11.5 K10C3.4 dmsr-6 sol-1 ssr-2 daf-3 daf-5 cdka-1 sma-9 rgs-6 tbc-8 cls-3 C03H5.6 glc-3 nhr-4 nca-2 dmsr-1 lgc-56 nrx-1
unc-104 seb-3 nlr-1 lin-59 ZK265.7 ncx-4 F28E10.1 pde-3 fmil-1 H01G02.3 pdf-1 T28D6.5 ptp-3 egl-21 unc-1 cah-6 aexr-3 bug-1 aex-3 exp-2 Y97E10AR.1 tba-5 C34B4.3 che-7 syd-1
twk-2 unc-26 R10F2.5 acy-2 twk-17 nrsn-1 F10E7.9 cal-4 unc-103 mpz-1 tag-180 daf-19 ddr-2 cest-19 gpcp-1 unc-9 C29H12.6 dgk-1 dgk-3 ubc-17 R04E5.8 mfsd-6 plc-1 unc-70 F54C8.6
wdfy-3 nsy-1 abts-3 dgk-5 nssp-70 nhl-3 jip-1 zig-5 eat-4 spc-1 dsh-1 sul-2 gbb-1 dop-5 kcnl-1 rbf-1 sad-1 arcp-1 unc-16 daf-1 srsy-2 frm-8 ldb-1 amt-3 zfp-1
snt-3 jnk-1 clh-2 qui-1 M02E1.1 pll-1 sipa-1 Y73F8A.5 VM106R.1 Y54G2A.26 ptl-1 ags-3 F54G2.1 cab-1 prhg-1 pmk-2 unc-2 glr-5 H10E21.5 unc-80 cmk-1 W05H12.1 nhr-1 kvs-2 madd-2
unc-77 cha-1 mgl-3 mig-38 ida-1 ndrr-2 dop-1 F57A8.1 npr-2 lgc-46 che-12 mapk-15 ckr-2 miz-1 ckk-1 snt-4 nep-26 let-526 cbp-1 M03C11.1 dop-2 zag-1 marc-5 unc-73 egl-2
K09F5.6 olrn-1 dpy-21 F26F12.3 rab-3 nep-11 ilcr-1 kcnl-3 unc-7 F54C9.7 F33G12.6 W03G11.4 gogo-1 trk-1 pde-1 T12A7.2 madd-4 plx-2 Y43F8C.3 cpna-5 K05F1.6 glb-24 tyra-3 gpa-3 npr-3

Gene list: protein processing (GO:0016485)
